Gene list: enzyme linked receptor protein signaling pathway
Species: Homo sapiens
Database: Harmonizome dataset GO Biological Process Annotations 2015
Description: Any series of molecular signals initiated by the binding of an extracellular ligand to a receptor on the surface of the target cell, where the receptor possesses catalytic activity or is closely associated with an enzyme such as a protein kinase, and ending with regulation of a downstream cellular process, e.g. transcription. (Gene Ontology, GO_0007167)
Link: http://amigo.geneontology.org/amigo/term/GO:0007167
Set type: biological process

Genes (839):
AATF, ABI1, ABL1, ABL2, ABR, ACTB, ACTG1, ACTR2, ACTR3, ACVR1, ACVR1B, ACVR1C, ACVR2A, ACVR2B, ACVRL1, ADAM10, ADAM12, ADAM17, ADAM9, ADCY1, ADCY2, ADCY3, ADCY4, ADCY5, ADCY6,
ADCY7, ADCY8, ADCY9, ADCYAP1, ADCYAP1R1, ADORA2A, AGO1, AGO2, AGO3, AGO4, AHI1, AKAP13, AKAP3, AKAP4, AKT1, AKT1S1, AKT2, ALK, AMHR2, ANGPT1, ANGPT2, ANGPTL1, ANKS1A, AP2A1, AP2A2,
AP2B1, AP2M1, AP2S1, AP3S1, APH1A, APH1B, APOA1, APPL1, AREG, ARF4, ARHGAP4, ARHGDIA, ARHGEF1, ARHGEF11, ARHGEF12, ARHGEF16, ARHGEF17, ARHGEF18, ARHGEF2, ARHGEF28, ARHGEF3, ARHGEF6, ARHGEF7, ARHGEF9, ARID5B,
ARPC1A, ARPC2, ARPC3, ARPC5, ARRB2, ATF1, ATP6AP1, ATP6V0A1, ATP6V0A2, ATP6V0A4, ATP6V0B, ATP6V0C, ATP6V0D1, ATP6V0D2, ATP6V0E1, ATP6V0E2, ATP6V1A, ATP6V1B1, ATP6V1B2, ATP6V1C1, ATP6V1C2, ATP6V1D, ATP6V1E1, ATP6V1E2, ATP6V1F,
ATP6V1G1, ATP6V1G2, ATP6V1G3, ATP6V1H, AXL, BAD, BAIAP2, BAMBI, BCAR1, BCL2L11, BCR, BDKRB2, BDNF, BEX3, BLK, BLNK, BMP10, BMP15, BMP2, BMP4, BMP5, BMP6, BMP7, BMP8A, BMP8B,
BMPR1A, BMPR1B, BMPR2, BMX, BRAF, BRK1, BTC, BTK, C2CD5, CAB39, CAB39L, CAMK4, CAMLG, CASP2, CASP3, CASP9, CAV1, CAV2, CBL, CCL2, CCN2, CCNC, CCNT1, CCNT2, CD19,
CD28, CD3E, CD4, CD7, CD80, CD86, CD8A, CD8B, CDC42, CDH5, CDK1, CDK5R1, CDK8, CDK9, CDKN1A, CDKN1B, CDKN2B, CEP57, CER1, CFC1, CFL1, CGN, CHN1, CHRD, CHRDL1,
CHUK, CITED1, CITED2, CLNK, CLTA, CNKSR1, COL1A2, COL3A1, CREB1, CRIM1, CRIPTO, CRK, CRKL, CSF1R, CSK, CSPG4, CSRNP1, CTF1, CTNNA1, CTNND1, CYBA, CYBB, CYFIP2, DAB2IP, DDIT4,
DDR1, DDR2, DGKD, DLX5, DNAL4, DNM1, DOCK1, DOK1, DOK2, DOK4, DOK5, DSG4, DUSP15, DUSP22, DUSP3, DUSP4, DUSP6, DUSP7, E2F4, E2F5, ECSIT, ECT2, EFEMP1, EFNA1, EFNA2,
EFNA3, EFNA4, EFNA5, EFNB1, EFNB2, EFNB3, EGF, EGFR, EGR1, EIF2AK3, EIF4B, EIF4E, EIF4EBP1, EIF4EBP2, EIF4G1, ELK1, ELMO1, ELMO2, ENG, EPHA1, EPHA10, EPHA2, EPHA3, EPHA4, EPHA5,
EPHA6, EPHA7, EPHA8, EPHB1, EPHB2, EPHB3, EPHB4, EPHB6, EPN1, EPS15, EPS15L1, EPS8, ERBB2, ERBB3, ERBB4, ERBIN, EREG, ETV2, F11R, FER, FERMT2, FES, FGD1, FGD2, FGD3,
FGD4, FGF1, FGF10, FGF12, FGF16, FGF17, FGF18, FGF19, FGF2, FGF20, FGF21, FGF22, FGF23, FGF3, FGF4, FGF5, FGF6, FGF7, FGF8, FGF9, FGFR1, FGFR2, FGFR3, FGFR4, FGFRL1,
FGR, FIBP, FKBP1A, FLT1, FLT3, FLT4, FNTA, FOS, FOXC1, FOXC2, FOXH1, FOXO1, FOXO3, FOXO4, FRK, FRS2, FRS3, FSHB, FST, FSTL1, FURIN, FUT8, FYN, GAB1, GAB2,
GAREM1, GAS6, GATA4, GCNT2, GDF1, GDF10, GDF15, GDF2, GDF5, GDF6, GDF7, GDF9, GFRA1, GFRA2, GFRA4, GH1, GHR, GIGYF1, GIGYF2, GIT1, GNG7, GP6, GPLD1, GRB10, GRB2,
GRB7, GREM2, GRIN1, GRIN2B, GRK2, GSK3A, GSK3B, GUCA1B, GUCY2C, GUCY2D, GUCY2F, HAP1, HBEGF, HCK, HDAC1, HDAC2, HDAC3, HFE, HGF, HGS, HIPK2, HJV, HPGD, HRAS, HSP90AA1,
HSPB1, ID1, IDE, IGF1, IGF1R, IGF2, IGF2R, IGFBP1, IKBKB, IL31RA, IL6ST, INHBA, INHBB, INS, INSR, INSRR, IQGAP1, IRAK1, IRS1, IRS2, IRS4, ITGAV, ITGB1, ITGB3, ITGB3BP,
ITGB5, ITK, ITPR1, ITPR2, ITPR3, ITSN1, JAK1, JAK2, JAK3, JUN, JUNB, JUP, KALRN, KDR, KIDINS220, KIF16B, KIT, KITLG, KL, KLB, KLF10, KRAS, LCK, LCP2, LEF1,
LEFTY1, LEFTY2, LIF, LIFR, LIMK1, LINGO1, LTBP1, LTBP2, LTBP3, LTBP4, LTK, LYN, MAG, MAGED1, MAP2K1, MAP2K2, MAP2K5, MAP3K1, MAP3K7, MAPK1, MAPK11, MAPK12, MAPK13, MAPK14, MAPK3,
MAPK7, MAPK8, MAPKAP1, MAPKAPK2, MAPKAPK3, MATK, MCF2, MCF2L, MDM2, MEF2A, MEF2C, MEGF8, MEN1, MET, MKNK1, MLST8, MMP2, MMP9, MOV10, MPZL1, MST1R, MSTN, MSX1, MSX2, MTCL2,
MTMR4, MTOR, MTSS1, MUC20, MUSK, MVP, MYC, MYD88, MYH10, MYH11, MYH14, MYH6, MYH9, MYL12A, MYL12B, MYL6, MYL9, MYO1C, MYO1E, MYOC, NAMPT, NCF1, NCF2, NCF4, NCK1,
NCK2, NCKAP1, NCOR1, NCOR2, NCSTN, NDN, NDST1, NEDD4L, NEDD8, NET1, NFKB1, NFKBIA, NGEF, NGF, NGFR, NHERF4, NKX2-5, NLK, NODAL, NOG, NOS3, NPPA, NPPB, NPPC, NPR1,
NPR2, NPTN, NR4A1, NRAS, NRG1, NRG2, NRG4, NRP1, NRP2, NRTN, NTF3, NTF4, NTRK1, NTRK2, NTRK3, OBSCN, OMG, PAG1, PAK1, PAK2, PAK3, PARD3, PARD6A, PARP1, PCSK5,
PCSK6, PDCD6, PDE1A, PDE1B, PDE1C, PDE3B, PDGFA, PDGFB, PDGFC, PDGFD, PDGFRA, PDGFRB, PDGFRL, PDK2, PDK4, PDPK1, PGF, PHIP, PHLPP1, PHLPP2, PIGR, PIK3C2A, PIK3C3, PIK3CA, PIK3CB,
PIK3CD, PIK3R1, PIK3R2, PIK3R3, PIK3R4, PILRB, PLAT, PLCB1, PLCE1, PLCG1, PLEKHA1, PLEKHG2, PLEKHG5, PMEPA1, PML, POLR1G, PPM1A, PPM1L, PPP1CA, PPP1CB, PPP1CC, PPP1R15A, PPP2CA, PPP2CB, PPP2R1A,
PPP2R5D, PRDM4, PRKAA1, PRKAA2, PRKAB1, PRKAB2, PRKACA, PRKACB, PRKACG, PRKAG1, PRKAG2, PRKAG3, PRKAR1A, PRKAR1B, PRKAR2A, PRKAR2B, PRKCA, PRKCB, PRKCD, PRKCE, PRKCG, PRKCI, PRKCZ, PRKD1, PRKD2,
PSEN2, PSENEN, PTEN, PTK2, PTK2B, PTK6, PTN, PTPN1, PTPN11, PTPN2, PTPRA, PTPRD, PTPRE, PTPRF, PTPRG, PTPRJ, PTPRK, PTPRR, PTPRT, PTPRU, PXN, RAB14, RAC1, RAF1, RALA,
RALB, RALGDS, RAP1A, RAPGEF1, RAPGEF2, RASA1, RASGRF2, RASGRP4, RASSF2, RBL1, RELA, REPS2, RET, RGMA, RGMB, RGS14, RHEB, RHOA, RHOQ, RICTOR, RIPK2, RIT1, RIT2, RNF111, ROCK1,
ROCK2, ROR1, ROR2, ROS1, RPE65, RPS27A, RPS6, RPS6KA1, RPS6KA2, RPS6KA3, RPS6KA5, RPS6KB1, RPS6KB2, RPTOR, RTN4, RTN4R, RUNX2, RYR2, SACK1G, SCX, SDC2, SDCBP, SERPINE1, SETX, SGPL1,
SH2B2, SH2D2A, SH3GL2, SH3KBP1, SHB, SHC1, SHC2, SHC3, SHC4, SHCBP1, SHOC2, SIK2, SIPA1L1, SIRT2, SKI, SKIL, SLC2A8, SLC39A5, SLC9A6, SMAD1, SMAD2, SMAD3, SMAD4, SMAD5, SMAD6,
SMAD7, SMAD9, SMARCC1, SMPD2, SMURF1, SMURF2, SOCS2, SOCS5, SOCS7, SORBS1, SORT1, SOS1, SOS2, SOX9, SP1, SPHK1, SPRY1, SPRY2, SQSTM1, SRC, SREBF1, SRMS, SS18, STAM, STAM2,
STAP1, STAT3, STK11, STRADA, STRADB, STRAP, STUB1, STXBP4, STYK1, SULF1, SULF2, SYK, TAB1, TBXT, TCIRG1, TEC, TEK, TFDP1, TFDP2, TGFA, TGFB1, TGFB2, TGFB3, TGFBR1, TGFBR2,
TGFBR3, TGFBRAP1, TGIF1, THEM4, TIAM1, TIAM2, TIPARP, TLR9, TMEM100, TNK1, TNK2, TNRC6A, TNRC6B, TNRC6C, TP53, TRAF6, TRAT1, TRIB3, TRIM33, TRIM71, TRIO, TRPS1, TSC1, TSC2, TWSG1,
TXK, TXNIP, TYK2, UBA52, UBB, UBC, UBE2D1, UBE2D3, UBE2M, UCHL5, USP15, USP9X, USP9Y, VAV1, VAV2, VAV3, VEGFA, VEGFB, VEGFC, VEGFD, VIL1, VSIR, WASF2, WASL, WFIKKN2,
WWTR1, XPO1, YES1, YWHAB, YWHAE, ZAP70, ZCCHC12, ZFAND5, ZFYVE16, ZFYVE27, ZFYVE9, ZNF106, ZNF8, ZYX
